Regulator (lncRNA or gene): LINC02882 (long independently transcribed non-coding RNA 2882)
Species: Homo sapiens
Database: LncTarD

Positively regulated targets (1):
- TNKS2 (tankyrase 2): Hepatocellular carcinoma, ceRNA(miR-490-3p), cell proliferation(+);cell migration(+);cell invasion(+); PMID 31858324
